Set: Congenital contractures
Species: Homo sapiens
Database: Enrichr library Rare Diseases AutoRIF ARCHS4 Predictions
Set type: genes associated with a disease
Resource: https://amp.pharm.mssm.edu/geneshot/

Genes (200):
AC013461.1, ACTA1, ACTN2, ACTN3, ADGRA2, ADSS1, AGL, ALPK3, AMPD1, ANKRD23, APOBEC2, ARHGEF17, ASB10, ASB2, ASB5, ATP2A1, ATP2A2, BIN1, C10orf71, CA3, CACNA1S, CACNG1, CALML6, CAND2, CAP2,
CASQ1, CAVIN1, CAVIN4, CDC42BPB, CFL2, CH17-472G23.4, CKM, CKMT2, CMYA5, COL16A1, COL5A1, COL6A1, COL6A2, COQ8A, CORO6, COX6A2, CRAT, CSRP3, DCAF6, DES, DHRS7C, DUSP13B, EFEMP2, EHD2, EMILIN1,
ENO3, EVC, FBN1, FBP2, FBXO40, FHL1, FHL3, FITM1, FKBP10, FSTL1, FYCO1, GAS6, GPC1, GYS1, HDLBP, HJV, HSPB2-C11orf52, HSPB6, HSPB8, JPH2, KANK2, KCNJ12, KIF13A, KIF1C, KLHL31,
KLHL38, KLHL40, KLHL41, LAMA2, LAMB1, LAMB2, LAMC1, LDB3, LMCD1, LMO7, LMOD2, LOXL2, LRP1, LRRC14B, LRRC39, MAP4, MB, MFN2, MRC2, MXRA8, MYADML2, MYBPC1, MYBPC2, MYF6, MYH1,
MYH2, MYL1, MYL11, MYLK2, MYO18A, MYO18B, MYO1C, MYOM1, MYOM2, MYOM3, MYOT, MYOZ1, MYPN, NDST1, NEB, NFE2L1, NID1, NRAP, NT5C1A, OBSCN, OGDH, OPTN, PACSIN3, PARVA, PDE4DIP,
PDGFRB, PDLIM3, PEBP4, PERM1, PFKM, PGAM2, PGM1, PLPP7, PPDPFL, PPP1R3A, PPP1R3C, PRKACA, PRKAG3, PROB1, PYGM, RBM24, RP11-766F14.2, RPL3L, RPL7P3, RYR1, SAMD4A, SCN4A, SEMA6C, SERPINH1, SETD7,
SGCA, SGCG, SH3BGR, SH3PXD2A, SHISA4, SLC12A4, SLC20A2, SLN, SMCO1, SMPX, SMTNL1, SMTNL2, SMYD1, SNTA1, SPEG, SRL, SRPK3, STAC3, STYXL2, SVIL, SYNM, SYNPO, SYNPO2L, SYPL2, TCAP,
TCEA3, TEAD1, TIMP2, TMEM38A, TMEM52, TMOD4, TNNC1, TNNC2, TNNI1, TNNI2, TNNT1, TNNT3, TPM2, TRDN, TRIM54, TSPAN9, TTN, TXLNB, UCP3, UNC45B, USP13, VGLL2, XIRP2, ZBTB47, ZCCHC24
